Curated Gene Ontology annotations of one organism
Evidence codes: ISS sequence or structural similarity

cytoplasm (cellular component, GO:0005737)
- RPL5 (Large ribosomal subunit protein uL18): located in, ISS

nucleus (cellular component, GO:0005634)
- RPL5: located in, ISS

Organism: Oikopleura dioica
